# broad alveolar ridges

Organism: Homo sapiens
Source: Harmonizome dataset HPO Gene-Disease Associations
Set type: phenotype
Association: gene-phenotype associations by mapping disease genes to disease phenotypes
Measurement: association by data aggregation

Genes (10):
GPC3, ASXL1, ARX, OFD1, GJA1, FIG4, DIS3L2, GNPTAB, DHCR7, ZC4H2

Link: http://compbio.charite.de/hpoweb/showterm?id=HP:0000187
